embryonic/larval hemocyte
Drosophila melanogaster, Alliance of Genome Resources curated wild-type expression

Blood cell of the embryo or larva that is involved in the cellular immune response.

Identifier: FBbt:00001684
Synonyms: embryonic/larval blood cell; embryonic/larval haemocyte; larval hemocyte
Parent terms: is a hemocyte; part of larval circulatory system
Child terms with annotated genes: embryonic/larval plasmatocyte (120); lamellocyte (11); embryonic/larval crystal cell (117); larval sessile hemocyte (3); embryonic/larval head mesoderm derived hemocyte (4)

Genes expressed here (54):
- MFS12 (Major Facilitator Superfamily Transporter 12): (embryonic stage 12, RNA in situ) PMID:18255354; (late extended germ band stage, RNA in situ) PMID:18255354; 3 more
- Sr-CI (Scavenger receptor class C, type I): (embryonic stage, transcript expression) PMID:7732030
- gcm (glial cells missing): (embryonic stage 16, in situ reporter) PMID:9356176; (embryonic stage 11, in situ reporter) PMID:9356176; 11 more
- alpha-Est10 (alpha-Esterase-10): (wandering third instar larval stage, in situ reporter)
- AdamTS-A (ADAM metallopeptidase with thrombospondin type 1 motif A): (embryonic stage 8, RNA in situ) PMID:23536567
- Hml (Hemolectin): (first instar larval stage, immunohistochemistry) PMID:14651939; (third instar larval stage, in situ reporter) PMID:19460351; 8 more
- lectin-37Db (lectin-37Db): (larval stage, RT-PCR) PMID:16475980
- Mvl (Malvolio): (embryonic stage 15, immunohistochemistry) PMID:16651563
- srp (serpent): (embryonic stage 12, in situ reporter) PMID:15239955; (embryonic stage 12, in situ reporter) PMID:18445681; 26 more
- LanB2 (Laminin B2): (embryonic stage 15, RNA in situ) PMID:21387145; (embryonic stage 15, immunohistochemistry) PMID:21387145; 4 more
- Rab7 (Rab7): (larval stage, immunohistochemistry) PMID:22934826
- wg (wingless): (late third instar larval stage, immunohistochemistry) PMID:19460351
- CecA2 (Cecropin A2): (larval stage, RNA in situ) PMID:2390977
- Mlf (Myelodysplasia/myeloid leukemia factor): (third instar larval stage, immunohistochemistry) PMID:22411814
- scb (scab): (embryonic stage, protein expression) PMID:23426364
- dpy (dumpy): (third instar larval stage, RT-PCR) PMID:18725942
- Pvr (PDGF- and VEGF-receptor related): (embryonic stage 17, RNA in situ) PMID:11955438; (embryonic stage 17, RNA in situ) PMID:11677054; 22 more
- IBIN (Induced by Infection): (larval stage, RT-PCR) PMID:30633769
- CecB (Cecropin B): (larval stage, RNA in situ) PMID:2390977
- Swip-1 (Swiprosin-1): (embryonic stage 16, immunohistochemistry) PMID:21896648
- lz (lozenge): (third instar larval stage, in situ reporter) PMID:22411814
- stac (staccato): (embryonic stage 16, in situ reporter) PMID:27323327; (embryonic stage 17, in situ reporter) PMID:27323327
- Hr3 (Hormone receptor 3): (prepupal stage P2, immunohistochemistry) PMID:9165123; (prepupal stage P1, immunohistochemistry) PMID:9165123
- MsrA (Methionine sulfoxide reductase A): (third instar larval stage, transcript expression) PMID:1295740
- Hrs (Hepatocyte growth factor regulated tyrosine kinase substrate): (larval stage, immunohistochemistry) PMID:24707047
- vkg (viking): (embryonic stage 16, RNA in situ) PMID:9370260; (embryonic stage 15, RNA in situ) PMID:9370260; 4 more
- ytr (yantar): (embryonic stage 14, RNA in situ) PMID:15302597
- Syx7 (Syntaxin 7): (larval stage, immunohistochemistry) PMID:22934826
- Fhos (Formin homology 2 domain containing): (embryonic stage 16, in situ reporter) PMID:24553290; (embryonic stage 16, RNA in situ) PMID:24553290
- C1GalTA (Core 1 Galactosyltransferase A): (embryonic stage 16, immunohistochemistry) PMID:18824562
- Pxn (Peroxidasin): (embryonic stage 17, immunohistochemistry) PMID:11677054; (embryonic stage 14, immunohistochemistry) PMID:11677054; 27 more
- CecA1 (Cecropin A1): (larval stage, transcript expression) PMID:2390977
- ush (u-shaped): (third instar larval stage, immunohistochemistry) PMID:17936744
- galectin (galectin): (larval stage, northern) PMID:11809773
- hemo (hemotin): (embryonic stage 14, RNA in situ) PMID:27015288
- crq (croquemort): (embryonic stage 13, in situ reporter) PMID:16651377; (embryonic stage 15, in situ reporter) PMID:16651377; 8 more
- wash (washout): (larval stage, western) PMID:25739458
- SPARC (Secreted protein, acidic, cysteine-rich): (embryonic stage 12, RNA in situ) PMID:18445681; (dorsal closure stage, RNA in situ) PMID:18445681; 15 more
- LanA (Laminin A): (embryonic stage 16, RNA in situ) PMID:21387145; (embryonic stage 15, RNA in situ) PMID:21387145; 1 more
- sn (singed): (dorsal closure stage, in situ reporter) PMID:19592575; (embryonic stage 14, in situ reporter) PMID:19592575; 5 more
- asrij (asrij): (larval stage, immunohistochemistry) PMID:24707047; (larval stage, immunohistochemistry) PMID:22110713; 1 more
- Mes2 (Mesoderm-expressed 2): (embryonic stage 16, immunohistochemistry) PMID:17029287
- Manf (Mesencephalic astrocyte-derived neurotrophic factor): (third instar larval stage, immunohistochemistry) PMID:27365452
- Arf1 (ADP ribosylation factor 1): (larval stage, immunohistochemistry) PMID:24707047
- heix (heixuedian): (embryonic stage 16, immunohistochemistry) PMID:25530181; (embryonic stage 12, immunohistochemistry) PMID:25530181; 5 more
- bin3 (bicoid-interacting protein 3): (wandering third instar larval stage, in situ reporter)
- eater (eater): (larval stage, in situ reporter)
- Col4a1 (Collagen type IV alpha 1): (embryonic stage 14, in situ reporter) PMID:20540764; (embryonic stage 14, in situ reporter) PMID:18445681; 14 more
- CDase (Ceramidase): (embryonic stage 11, RNA in situ) PMID:15304339; (embryonic stage 12, RNA in situ) PMID:15304339; 3 more
- hook (hook): (larval stage, immunohistochemistry) PMID:22934826
- Plod (procollagen lysyl hydroxylase): (embryonic stage 16, immunohistochemistry) PMID:20888931; (embryonic stage 16, immunohistochemistry) PMID:21111816; 29 more
- Lectin-galC1 (Galactose-specific C-type lectin): (larval stage, RT-PCR) PMID:16475980
- NimC4 (Nimrod C4): (embryonic stage 16, immunohistochemistry) PMID:23821438
- Gbp1 (Growth-blocking peptide 1): (larval stage, RT-PCR) PMID:22355724

Further genes annotated to more specific terms (194):
Snx1 Pepck1 Cortactin RhoL Past1 msn Rab5 CG17065 Picot qsm Prx2 Atox1 CG1092 CG7860 CG5397 Vha68-2 zfh1 CG10214 Fatp3 Tsp42Ef car Rab8 mthl10 betaTub60D Men-b
N Gasp CG10413 mrva Cyp9f3 CG15695 Cat CG8036 Hsf CG11791 Rift alpha-Est7 Fer1HCH MFS15 Chd64 DIP-delta CG8745 CG1637 CG10621 nAChRbeta3 CG6726 Mcad MESR3 Hsp83 pall
CG9171 Rac1 Lime sima Kr Cipc CalpB CG2915 CG32486 shep ZnT63C CG5828 Cyt-b5-r ItgaPS4 Ttd14 vsg CG9338 Mcr Glut4EF Osbp PPO3 Pfrx CG9119 sd Ance-4
Tep1 Lsp1gamma CG4829 Treh CG5853 Csas Ugt50B3 CG10286 Fer2LCH ref(2)P Cyp310a1 ArgRS CG2003 fat-spondin spz hb CG8665 Tsp2A CG7943 crp Sply nemy CG17109 CG8289 CG6738
CG3829 Haspin CG6769 CG5854 P5cr-2 CG31431 CG17110 phu shv Sec24CD l(3)mbn Arf6 Sirup GlcAT-P Tep4 CaBP1 AhcyL2 CG1847 ERp60 CG8112 Gtpx yki CG10602 Fkbp59 NtR
GstE12 CG11151 Idgf6 svr CG9416 fok slp1 cpb CG18549 He CG15739 CG17752 sgl Ugt317A1 CG10467 mys Ugt37D1 Men cib Hexo2 VhaAC39-1 Tep3 Glt scf Hsp26
Prx6c atos drpr Gip TM4SF Adgf-A fbp Gapdh1 CtsL1 CG14629 CG14253 CG31337 Tep2 Nplp2 Btk mamo aay l(1)G0196 Xbp1 sel dpr17 PPO1 NimC1 CG42460 skl
PPO2 Fkbp14 PH4alphaEFB nAChRalpha2 ApepP Pde1c dor Nhe2 CG11714 CG9743 gcm2 cv-d prc Zip99C Cndp2 peb CG5958 ClC-b bwa
